Disease: spastic paraparesis-cataracts-speech delay syndrome
Species: Homo sapiens
Database: GenCC gene-disease validity submissions
Identifier: MONDO:0036212

Genes (1):
- FAR1 (fatty acyl-CoA reductase 1): strong (autosomal dominant, Labcorp Genetics (formerly Invitae)) PMID:33239752; supportive (autosomal dominant, Orphanet) PMID:33239752
